microRNA set: embryonic heart tube development
Species: Mus musculus
Database: miEAA, miRPathDB GO Biological process mature

microRNAs (12):
- mmu-miR-582-5p
- mmu-miR-34c-5p
- mmu-miR-511-5p
- mmu-miR-23a-3p
- mmu-miR-449c-5p
- mmu-miR-23b-3p
- mmu-miR-532-5p
- mmu-miR-34a-5p
- mmu-miR-449a-5p
- mmu-miR-135b-5p
- mmu-miR-449b
- mmu-miR-135a-5p
